Organism: Arabidopsis thaliana
Source: Gene Ontology annotations
Aspect: molecular function
Evidence codes: IBA biological aspect of ancestor; IDA direct assay

Genes annotated directly (1):
- DMR6 (2-oxoglutarate (2OG) and Fe(II)-dependent oxygenase superfamily protein): enables, IDA PMID:26269546; IBA

GO term: flavone synthase activity
Catalysis of the reaction: a flavanone + 2-oxoglutarate + O2 = a flavone + succinate + CO2 + H2O.
Identifier: GO:0033759
Parent terms: is a oxidoreductase activity, acting on paired donors, with incorporation or reduction of molecular oxygen, with 2-oxoglutarate as one donor, and the other dehydrogenated
